Organism: Saccharomyces cerevisiae S288C
Source: Alliance of Genome Resources disease annotations
Evidence codes: IEA electronic annotation

Associated genes (1):
- STE6 (ATP-binding cassette a-factor transporter STE6): implicated via orthology, IEA based on ABCB4 (Hsa)

Disease: progressive familial intrahepatic cholestasis 3
A progressive familial intrahepatic cholestasis characterized by autosomal recessive inheritance of intrahepatic cholestasis and elevated serum GGT1 activity that has material basis in mutation in the ABCB4 gene on chromosome 7q21.12.
Identifier: DOID:0070223
Synonyms: ABCB4-related intrahepatic cholestasis; low gamma-GT familial intrahepatic cholestasis; MDR3 Deficiency; PFIC3; progressive familial intrahepatic cholestasis 3 (PFIC 3); progressive familial intrahepatic cholestasis 3 (PFIC3)
Parent terms: is a autosomal recessive disease; is a progressive familial intrahepatic cholestasis
